# ribonucleoside diphosphate catabolic process (GO:0009191)

Organism: Homo sapiens
Source: miEAA, GO Annotations indirect mature

microRNAs (23):
hsa-let-7a-5p hsa-miR-1224-3p hsa-miR-1236-3p hsa-miR-1237-3p hsa-miR-1248 hsa-miR-1250-3p hsa-miR-1281 hsa-miR-153-5p hsa-miR-218-5p hsa-miR-3183 hsa-miR-34a-5p hsa-miR-4279 hsa-miR-4286 hsa-miR-4433b-5p hsa-miR-4723-3p hsa-miR-5193 hsa-miR-6515-3p hsa-miR-660-3p hsa-miR-6769b-3p hsa-miR-6868-3p hsa-miR-7111-3p hsa-miR-7977 hsa-miR-877-3p
